Organism: Mus musculus
Source: Alliance of Genome Resources disease annotations
Evidence codes: IEA electronic annotation

Associated genes (1):
- Plcz1 (phospholipase C, zeta 1): implicated via orthology, IEA based on PLCZ1 (Hsa)

Disease: spermatogenic failure 17
A spermatogenic failure that is characterized by autosomal recessive inheritance of oocyte activation failure following intracytoplasmic sperm injection that has material basis in mutation in the PLCZ1 gene on chromosome 12p12.
Identifier: DOID:0070174
Synonyms: male infertility due to oocyte activation failure; PLCZ1-RELATED CONDITION; SPGF17
Parent terms: is a autosomal recessive disease; is a spermatogenic failure
